# alternative

Organism: Homo sapiens
Source: Harmonizome dataset GeneRIF Biological Term Annotations
Set type: biological term
Association: gene-biological term associations from literature-supported statements describing functions of genes
Measurement: association by literature curation

Genes (1088):
ARHGEF40, CELF2, SORT1, SOAT2, IRS2, HSP90AA1, CASP2, NEK2, AIMP2, YBX1, TRA2B, SLC9A3, VDAC2, HBD, RPS19, HNF1A, MEF2D, NSD2, ABCC12, KDR, MFAP2, NOTCH4, CCNE1, CEBPA, SEPTIN9,
GPR34, TYMS, TNFSF10, ATN1, CASP9, BMAL2, ITSN1, MUSK, DDC, ADIPOR1, SRSF1, DNASE1, SPINK5, CDK2, CD40LG, JUND, RASGRF1, CEACAM1, ADAP1, HTR2A, NPPA, TOR1A, CD247, MYCN, HYAL3,
PLAT, MIR23A, OPRD1, MMP11, SHOX, U2AF1, SELPLG, HTL, OBSL1, CD79B, MYH7B, COL2A1, ASF1A, XRCC1, STIM1, ATAD3B, KCNH1, NUDT21, IRAK1, SRRM1, MALAT1, CARM1, PKLR, ATP2B1, SMN1,
F11, RAD21, F2, TPI1, FLT1, MIR181A2, TFRC, STUB1, MET, NUF2, PTPN11, IL23R, PPIA, MIR181B1, VAMP7, SMN2, MID1, CTCFL, KCNN3, TFPI, CBFA2T3, SRRM4, VDAC3, FYN, TLR3,
IL4R, ZNF268, SLC16A2, ENG, NOVA2, UGT1A1, CD36, SLIT3, CPSF6, NPHP1, NFU1, LIPC, SRPK1, MCAM, SOD2, IRF1, DYRK4, HSPA4, ITGA7, BCL2, GRM5, RUNDC3B, RBBP8, FAS, NEWENTRY,
BMI1, HTRA3, LRRTM2, MAST2, DSCC1, FTH1, DIRAS3, ABCG2, GATA3, MTOR, ACSL6, VWF, NPR1, AKNA, PRKCD, IFNG, PPP2CA, SMARCB1, FADS2, TLR2, TRIM16, U2AF2, SHH, PTHLH, ART3,
TRAF6, ALMS1, TREM1, TNFSF13, JUN, RBM10, PURG, H6PD, SNRPN, FCER2, DMKN, PIK3R1, TNNT3, ITGAV, CUL7, BRAF, PHACTR3, RPS6KB1, SND1, CTTN, C5AR1, PRMT1, IL17RC, RB1, MAOA,
SOX2, NR1H3, ALDH3A2, MAPK14, ARF6, BIN1, NTNG1, YARS2, RNF135, ZNF326, CYP2D6, TAF4, ABCC3, PKM, HIC1, CTNND1, KMT2A, EDNRB, NQO1, PAX3, ADARB1, RPGR, ELAC2, CD274, PIM1,
MARK4, ACHE, KRT80, EIF4EBP1, COASY, ABO, TARDBP, MAGEA3, SLC7A7, TNFSF11, COL12A1, AKAP17A, TRAF2, IDE, CHTF8, MIR126, MIR27A, CDA, PECAM1, CACNA1G, PRMT2, RIPK2, KITLG, MTDH, AGT,
ZNF224, CHERP, GRIK1, LTF, PSG1, POLR2A, HIF1A, CFD, NR4A3, KIR2DS2, RARB, SRSF5, UGT1A, PIK3CA, HMGCS2, GATA1, ESRP1, GHRL, MSMB, MBNL3, ETV6, GLI2, CRKL, ZP3, APLP2,
SP3, MAPK8, TNFRSF11A, CLK4, SLC26A9, APOE, ITGB4, KDM1A, PTPRC, NCAM1, STAT3, SLC2A1, MST1R, ZBTB38, MEF2C, ABCC2, POU5F1, SEC61B, ISM2, IDH1, ABCA13, CSTF2, MASP1, NGLY1, VIM,
IL1RAP, RPL3, FH, TNNI3, EGR1, CD80, RIGI, MUC1, PPARG, RGS2, USP25, CETP, RNF19A, CLK3, BACE1, C3, MAP3K14, ZNF148, HSPA5, ERCC6, PML, FMR1, SLBP, MAPKAP1, RUBCNL,
NR3C1, EPAS1, BECN1, TPSAB1, GCG, PARP10, APOBEC3H, KCNH2, CALM1, SCN10A, HNRNPK, CMA1, NR1I2, RBM17, PSIP1, FCGR1A, ZBTB7A, EIF4G1, TP73, PPP1CC, SMC5, FKBP5, NRAS, MAD2L1, PTGDS,
APOBEC3F, CTNNB1, FADS3, F2RL1, EWSR1, IL10, CDH1, ECE1, FOXO1, DAXX, TCEAL7, CAMKK2, PGR, FN1, E4F1, ENAH, SHC1, PARG, CHTF18, TP53INP2, DAB1, WT1, SLC1A2, CASP8, MAPK3,
SPINK1, LEF1, MYB, SNRPB, TERT, CXCL12, DMD, BRD2, UNC5CL, NCOA3, OGG1, PTK6, SSTR2, GPHN, SORL1, KCNK10, MUS81, MDM4, TPT1, PPM1D, CSNK2A2, CYP3A4, NFAT5, ABCA7, CELF6,
APP, CXADR, PIK3CG, TIA1, PROM1, PELP1, PPP1R1B, CIMAP1A, IGF2, ACAN, NCOR1, TPD52L1, IPO5, BST2, CDKN1B, RGS6, MIIP, RET, DDX3X, GRM1, ABCC11, RBM5, RASA1, EIF4G2, C3AR1,
MBNL2, ZNF143, TRAF1, CYP2E1, CMTM8, TCF7L2, NFASC, MAPK1, ESR1, CAMK4, DNM1, IL32, SRGN, AMELX, CFI, TNFRSF9, DKC1, KLRD1, RBM4, FPR3, HIF3A, TMLHE, RPA4, BTRC, CLK1,
PDGFRA, RCAN3, REL, ATP2B2, MIR340, SPARC, VNN1, PTPRE, RBFOX2, SIGMAR1, SPP1, H19, BDKRB2, GNA11, BRMS1, DHRS2, ABCB1, HAX1, CD44, STAT2, BAD, HFE, SRSF9, PRMT6, PRKCI,
FGF1, ITGA4, CCAR2, GLA, ANXA7, MMP1, DAG1, GSS, ZAP70, CFP, CCND1, NFKB1, CRHR1, CD209, APOBEC1, IL17RA, MPZL1, ERCC1, MYO10, HSD11B1, IL6R, MSH2, TLX3, DSP, CHRM3,
NBN, VLDLR, CPB2, CCR7, ALAS1, ANKS1B, NCF2, KHSRP, DEAF1, BGLAP, RBMY1A1, AGMAT, DRD3, CNR1, FGFR1, SP1, RUNX1T1, TPD52, PDPN, CPEB1, POLRMT, CELF1, FADD, PF4, TICAM1,
CLK2, CASP3, SLC9A1, HNRNPA2B1, D2HGDH, MYH10, TTN, USF1, FGF2, MED22, POLDIP2, ACYP1, RTE1, CACNA1D, TP53BP2, GLS2, ITGA2B, ATP2B4, ITPR1, IL4, MAP2K5, ARFGAP1, SLC39A14, CRHR2, PRDX5,
ADCY10, BRCA1, HGF, AKT1, IL15, ITGB1, KLF6, INSR, TSPO, ITGA5, ATP2A1, KIAA0319, FBXW7, KLHDC8A, EPHA2, RAET1E, MYBL2, BMP7, CIZ1, SRA1, NKX2-5, XAF1, SON, NPM1, CYP2C9,
IL17A, KCNMA1, TOP2A, CPM, PDIA2, CFHR4, PTH, C4BPA, EPB41L3, LRRK2, EGFR, PCDH11Y, CYP2C19, OPRM1, TRIM29, LIG1, IKBKG, TNFRSF13B, AKR1C1, MIR137, ESR2, NFKB2, FAH, TJP2, ERBB2,
TRAF3, TGM2, BCL6, GNB3, ATXN1, TNFRSF1A, TNNT2, FOXP1, IL1R2, CALD1, PARP1, CD14, CADM1, SPAST, BAX, NEU3, DHRS4, PAX5, BLM, PGBD3, APC, ANO1, CHEK1, SLIT2, ABCG1,
LAMA1, EIF4E, RHOF, EPO, RBFOX1, DROSHA, P2RX7, PDCD6IP, ALB, SULT2B1, MIR4728, COL11A1, IKZF1, BIRC5, MECOM, CLN6, ELANE, PANX1, LAT2, CSTF2T, RAD54L, CLCN1, HCCAT5, DYSF, TNNT1,
TSG101, ITGB7, PABPN1, ANK2, CACNA1C, OTOF, NR4A2, LMNA, PTPN6, COL17A1, TNNC1, CREB3L1, TRPV5, MCL1, TLR4, PTPN22, HEXB, TNFRSF8, SF3B1, RHOH, PLCE1, SCARB2, SLC14A2, TIAL1, NAT1,
CDC73, TG, NTRK1, CDC42, GNAQ, SHBG, TJP1, SCN1A, USP10, MGMT, ZGPAT, ASF1B, MECP2, ITGA2, SRSF6, ID1, NOS1, APLP1, WRN, NR3C2, IKBKB, RUNX1, UBQLN1, PEX26, PPM1G,
CHEK2, ZNF76, HMGCR, LRRTM1, EPB41, PCDH11X, GZMH, PLCB1, PPARD, SPI1, IL24, SEPHS1, HBG1, HNRNPL, ATM, ALPL, SF1, CXCL13, AREG, ERG, MXI1, HTR3B, WARS2, RHD, MFN2,
RAB11FIP2, GHR, CERKL, L2HGDH, CCDC28A, PLG, LGMN, FLVCR1, QKI, HNRNPAB, TIGIT, SUOX, SOX10, CDKN2A, MYH14, SERPINB2, ATXN3, GNLY, PPARA, CD93, LOC402192, PAWR, NUDCD1, MIR124-1, PSAT1,
MIR10A, BDNF, CRP, TNFRSF4, ATAD3A, BACE2, TYR, ATRX, BAIAP2, PTEN, MDM2, FUBP1, GFAP, KLRC2, PRLR, VKORC1, HMGCL, FBXO4, MIR122, MIR93, SRSF2, MEF2A, TGIF1, SELP, VSIG4,
KANK1, PSEN1, NDUFS4, PRKCA, NANOG, MYC, MED30, MLH1, RASAL1, PIN1, EFNB2, PNN, EPM2A, DUSP13B, HYAL1, TNFSF13B, PTPRU, HNRNPLL, KCNK2, CALCA, CCN2, CBX1, TPO, SIAH1, CYP27A1,
CA6, FLT3, MIR199B, RAD52, SUSD4, AR, NME8, IKBKE, SLC23A2, ALOX15, APAF1, FOLH1, PTGIS, ATP1B1, GSR, CYP19A1, RAB15, SLU7, HAMP, B2M, ADAMTS4, C2, CD46, GPX7, JAM3,
ERC1, SLC6A4, MOG, BNIP3, ADAM15, KIT, HNF4A, S100B, HNRNPH1, IL2RB, HBB, MC1R, GABRA2, RARA, CLEC4M, CD55, PDE3A, TP53, SMC6, NUDT9, SCN5A, NFYC, LMAN1, CEBPB, PRF1,
ENGASE, CFLAR, MTCH1, MVP, CAPN3, PHB1, ABCC5, SERPINE1, MAL, SLC2A9, SYT7, SART3, HDAC3, RNU1-4, RAD50, SLIT1, CCKBR, SNX33, MAVS, KRAS, ANXA5, POSTN, ESRP2, DDX17, DBI,
AGTR1, RBM38, AGAP2, ABCA1, PPM1A, RNMT, CTCF, ATRN, GYPB, F3, FASTK, PTBP1, CA9, SRSF7, HTT, GNAS, EGF, CDC5L, HYAL2, HCRTR2, BCR, FUS, ADIPOQ, SFPQ, PTGS2,
MIR10B, RBM20, SRPK3, PLAUR, PRPF19, DRD2, HLA-E, TRPC1, BCL2L1, SLC12A3, ARF1, ODF4, PTX3, INS, HLA-DRB1, ING4, TDG, SFTPA1, CR2, SOD1, ERBB4, NGFR, CD160, HRAS, CYSLTR1,
IRF3, RNU11, MAPT, XBP1, PLP1, THPO, PRPF8, BMP4, BCS1L, LIG3, TERF1, IL17F, IGF2BP2, FBN1, TCF12, CNGA3, SRR, ABL1, DYRK1A, DDX5, SEL1L, TERF2, ELAVL1, SLC2A3, BMP1,
GLG1, HRH1, CSNK2A1, P4HTM, MIAT, ITGB3, MIR499A, AURKA, THAP11, CCN1, CFTR, POU2F1, SLC25A23, DDB2, SPG7, EZH2, ALK, IDH2, SCNN1A, GMNN, AXIN2, NOS3, KCTD11, RAC1, SRSF3,
FGFR2, RNPEPL1, TET2, MIRLET7A1, NRG2, EGLN2, ITGAM, ARID1A, HLA-B, DSG1, CSRP3, NOD1, SPRY1, HNRNPA1, C5, NCBP2, CTLA4, WTAP, CTH, FGFR3, TP53I3, PDCL, SMPD1, TNIP1, RBM14,
DGKH, ADGRG1, OCA2, HLF, NUP98, ABCC1, CDH17, NVL, THRB, LEP, XPC, PMAIP1, CD5, BCL2L11, HMOX1, ANKK1, RASSF2, GABRB2, SALL4, TNF, DGKD, ARNT, RSU1, PCID2, PCBP1,
CFH, POLB, MACROH2A1, WNT2B, SCN9A, PANK1, CFB, KLK8, SLC4A2, IRF5, CENPM, ALDH2, APOC2, MGAT1, JMJD6, ATF5, CYP24A1, TRPC3, MUC4, OTX2, SCARB1, PRDM1, SLC25A25, MTHFR, AKR1D1,
PLCG1, PAFAH1B2, MMP13, ATR, LGALS3, CFHR1, NFKBIL1, FHIT, GRIA4, TPM1, PDCD6, MBNL1, RBM39, NEAT1, TPH2, CACNA1H, DAPK1, SRC, INHA, HESX1, ALOX5, NF2, TXN, CDK1, AGER,
VEGFA, CHUK, MRE11, TGFB1, BBC3, KHDRBS1, RELA, LDLR, NAT8, CBS, PTK2B, FCRLA, SERPINF1, REST, CD40, CCL2, PRKACA, RDM1, LCK, ROCK1, GPS2, CAND1, SAP30L, ZNF827, CCDC8,
MASP2, PTAFR, MAGEA10, TCIRG1, TNFRSF1B, PEMT, INSC, HSPA8, DPP4, CHM, TP63, RAD23B, ARMC10
